Organism: Danio rerio
Source: Alliance of Genome Resources disease annotations
Evidence codes: IEA electronic annotation

Associated genes (1):
- alg11 (ALG11 alpha-1,2-mannosyltransferase): implicated via orthology, IEA based on ALG11 (Hsa)

Disease: congenital disorder of glycosylation Ip
A congenital disorder of glycosylation I that is characterized by facial dysmorphism (microcephaly, high forehead, low posterior hairline, strabismus), hypotonia, failure to thrive, intractable seizures, developmental delay, persistent vomiting and gastric bleeding and has material basis in homozygous or compound heterozygous mutation in the ALG11 gene on chromosome 13q14.
Identifier: DOID:0080567
Synonyms: ALG11-congenital disorder of glycosylation; CDG1P; congenital disorder of glycosylation 1p; congenital disorder of glycosylation, type 1P; congenital disorder of glycosylation, type Ip
Parent terms: is a congenital disorder of glycosylation type I; is a autosomal recessive disease
